Organism: Drosophila melanogaster
Source: Gene Ontology annotations
Aspect: biological process
Evidence codes: IBA biological aspect of ancestor

Genes annotated directly: involved in, IBA (17):
- CG10602 (uncharacterized protein)
- CG11951 (uncharacterized protein)
- CG31198 (uncharacterized protein)
- CG31233 (uncharacterized protein)
- CG31343 (uncharacterized protein)
- CG31445 (uncharacterized protein)
- CG32473 (uncharacterized protein)
- CG3502 (uncharacterized protein)
- CG42335 (uncharacterized protein)
- CG46339 (uncharacterized protein)
- CG7653 (uncharacterized protein)
- CG8773 (uncharacterized protein)
- CG8774 (uncharacterized protein)
- Ide (Insulin degrading metalloproteinase)
- Psa (Puromycin sensitive aminopeptidase)
- SP1029 (SP1029)
- superdeath (Suppressor of ER stress-induced death)

Shown not to apply (3):
- CG40470 (uncharacterized protein): involved in, IBA
- CG4467 (uncharacterized protein): involved in, IBA
- CG5849 (uncharacterized protein): involved in, IBA

GO term: peptide catabolic process
The chemical reactions and pathways resulting in the breakdown of peptides, compounds of 2 or more (but usually less than 100) amino acids where the alpha carboxyl group of one is bound to the alpha amino group of another.
Identifier: GO:0043171
Synonyms: peptide breakdown; peptide catabolism; peptide degradation
Parent terms: is a peptide metabolic process; is a catabolic process
